Cell type: Immature post‐mitotic neuron, Undefined
Species: Mus musculus
Database: CellMarker 2.0
Papers: Regulatory Variant rs2535629 in ITIH3 Intron Confers Schizophrenia Risk By Regulating CTCF Binding and SFMBT1 Expression. Advanced science (Weinheim, Baden-Wurttemberg, Germany) 2022 (PMID 34978167)
Tissue: Undefined
Condition: normal

Marker genes (1):
- Tuj1: experiment (PMID 34978167)
